# GO0060065 uterus development

Organism: Mus musculus
Source: miEAA, miRWalk GO mature

microRNAs (4):
mmu-miR-30e-5p mmu-miR-503-5p mmu-miR-149-5p mmu-miR-758-3p
